Gene set: MON
Species: Homo sapiens
Database: Enrichr library DepMap WG CRISPR Screens Broad CellLines 2019
Set type: genes whose CRISPR knockout reduces the fitness of a cancer cell line
Resource: https://depmap.org/

Genes (579):
AAAS, ABHD17A, ACACA, ACHE, ACTG1, ACTR3, ADGRE2, ADPRS, ADSS2, AHCYL1, AKT2, ALG6, ALG8, ALKBH7, AMD1, AMFR, ANKMY2, ANKRD11, ANKRD17, AP3B1, APC, ARHGAP11A, ARHGAP17, ARMC5, ARMC6,
ARPC2, ARSA, ASAP1, ASNS, ATG10, ATMIN, ATP1B3, ATP5MGL, ATP5PB, ATP6V0D1, B3GNT3, BBLN, BCAR3, BCDIN3D, BCL2L12, BCL6, BCL9L, BECN1, BHLHA15, BICDL2, BLM, BLTP2, BMPR1A, BOLA2, BPNT1,
BRAP, BRAT1, BRMS1, BTF3, C16orf86, C17orf58, C19orf67, C1orf159, C1QA, C3orf38, CAB39, CAD, CAND1, CAPN1, CAPRIN1, CAPS, CCDC43, CCDC78, CCND3, CCP110, CCSAP, CD27, CDC14B, CDC42BPG, CDCA3,
CDK2AP2, CDK4, CDK5RAP2, CDKL3, CEACAM6, CENPF, CEP152, CEP295, CHLSN, CHRNG, CHTOP, CIT, CKS1B, CLEC4D, CLPP, CLPTM1, COA6, COG7, COIL, COMMD4, COMMD5, COMMD7, COMMD8, COP1, COQ5,
COQ7, CORO6, CORO7, COX18, COX19, COX4I1, COXFA4, CPAMD8, CPD, CPT1A, CPT1B, CRACD, CROCC, CSNK2A3, CTDNEP1, CUBN, CWC25, CYB5B, CYB5R4, CYBRD1, CYFIP1, DARS2, DCAF4, DCPS, DDI2,
DDN, DDX39B, DGKD, DHX57, DMAC2, DMKN, DNAAF5, DNAJA2, DNAJB6, DNAJC13, DND1, DNM1, DOCK6, DOLPP1, DPH2, DPPA2, E2F3, ECM1, EDEM2, EEF1E1, EHBP1L1, EIF1B, EIF3J, EIF4A2, ELMO2,
ELOF1, ELOVL1, EMC2, ERLEC1, ERLIN1, ERP44, ESPN, ETV3, FAAP24, FADS3, FAM174C, FAM89B, FANCF, FANCM, FBXL14, FBXO28, FCGR1BP, FEM1A, FH, FHIP2A, FKBP4, FLII, FNBP1, FOSL1, FOXC2,
FOXJ3, FOXL1, FOXRED1, FRAT1, FSAF1, FURIN, GABPB1, GGNBP2, GJC1, GLI1, GLIPR1, GNAI3, GNAT1, GNG13, GNPNAT1, GOLGA4, GOLGA6D, GPATCH3, GPHRA, GPI, GPR179, GPX8, GRIN3A, GTF2IRD2, H2AC11,
H2AC12, H3C11, H4C12, HAO2, HAPLN2, HCN2, HDLBP, HELZ, HMBS, HNMT, HNRNPA0, HOMER3, HOXA5, HRAS, HSD11B1L, ICMT, IER3IP1, IGLON5, ILK, IPO5, IQCE, IQSEC3, IRX3, ISCA1, ISOC2,
ITGAV, ITGB1, JUN, KASH5, KBTBD2, KCTD2, KDELR1, KDR, KDSR, KIAA1143, KIF18B, KIF20A, KIF20B, KIF2C, KIF5B, KLF10, KLF16, KLF6, KNTC1, KRAS, KRT10-AS1, KRT6A, KRTAP15-1, LCN6, LCN8,
LENG1, LIAS, LIG4, LIMS1, LIN7C, LINC02875, LTBP3, MAD2L1BP, MAEA, MAPK15, MAPKAP1, MAPRE1, MCM10, MEF2D, MET, MEX3A, MFSD11, MGAT1, MIEN1, MMP25, MON2, MORC2, MORN1, MPHOSPH6, MPND,
MRM2, MRPL1, MRPL22, MRPL23, MRPL58, MS4A8, MSI2, MTG1, MTMR9, MTRFR, MXD3, MYB, MYO10, MYO18A, MZT2A, MZT2B, NACC1, NAGLU, NAPRT, NARF, NCDN, NCLN, NDUFA13, NDUFA5, NDUFAF1,
NDUFAF7, NDUFB2, NDUFB3, NDUFB7, NDUFB9, NECAP2, NEK9, NFATC2IP, NFE2L2, NR0B2, NRIP3, NSRP1, NTMT1, NUBPL, NUDT13, NXT1, OBSL1, ODR4, OLA1, OPA1, OR2A1, OR4D9, OR4F15, ORAI1, ORC2,
OS9, OST4, OVCA2, OXSM, PARD3, PCDHA13, PCDHA8, PCDHAC1, PCNX3, PDCD6IP, PDCL, PEF1, PEX1, PFDN4, PGBDF, PGM5, PHKB, PIK3CA, PIN1, PITRM1, PKN2, PLEKHG6, PMS2, PNISR, PNPLA8,
PON3, PPHLN1, PPM1G, PPME1, PPP1R14C, PPP1R15A, PRCC, PREX1, PROCA1, PRODH, PRP4K, PRPF39, PRRC2C, PRXL2B, PSG2, PSMB10, PSME3, PTAR1, PTCD1, PTMA, PTOV1, PTP4A2, PXN, QRICH1, RAB3A,
RAB7A, RAD23B, RAF1, RANBP3, RAPGEF1, RAPH1, RAVER1, RBIS, RBM33, RBM34, RBSN, RETREG3, RFC1, RFPL4A, RFPL4B, RFWD3, RGPD2, RHEB, RHOA, RIF1, RITA1, RMND1, RMND5A, RND1, RNF214,
RNF25, RNFT2, RNH1, RPIA, RPL13A, RPL21, RPS26, RPUSD4, RRAGA, RRAGC, RSPH10B2, RUSC1, SACK1D, SACK1E, SAMD4B, SAPCD2, SCO1, SECISBP2L, SELENOW, SEMA3F, SEPHS1, SETX, SEZ6, SGCE, SH3RF2,
SIGLEC10, SLC10A7, SLC11A1, SLC25A17, SLC25A18, SLC25A22, SLC25A25, SLC25A37, SLC26A5, SLC27A2, SLC35G6, SLC38A2, SLC39A10, SLC3A2, SLC4A7, SLC68A1, SLC71A1, SLC7A1, SLC9D1, SLFNL1, SLX1A, SLX4, SMAD6, SMCR8, SMG9,
SMIM7, SNRPA, SNX17, SOS1, SOX10, SP3, SPNS1, SPTAN1, SRD5A3, SREK1, SSBP4, ST13, STAMBP, STK11, STK25, STRA13, STT3A, STT3B, STXBP3, SYNGR1, SYNPO2L, TANK, TBC1D13, TBC1D31, TEAD4,
TEFM, TEKT2, TEKTIP1, TEX22, TIPRL, TK2, TLCD1, TMED10, TMED5, TMED9, TMEM102, TMEM121B, TMEM165, TMEM183A, TMEM240, TMEM41B, TMEM86B, TNS2, TNS3, TP53TG3C, TPGS1, TPM3, TRAF2, TRIM38, TRIM71,
TRIT1, TRMT6, TRPM8, TSC22D2, TSLIG2, TUBD1, TVP23C, TWF1, TXLNA, TYMP, UBE2C, UBE2G1, UBE2J2, UBE2K, UBE2O, UBE2Q1, UBE2S, UBE2Z, UBIAD1, UGP2, UGT2B11, UMPS, UNC119B, UPF3A, UQCC1,
USE1, USP1, USP14, USP17L5, USP19, USP6, UTP6, VCL, VCPIP1, VDAC1, VPS16, VPS35L, VPS36, VPS45, VPS4A, VPS52, VPS54, WASHC3, WASHC4, WDR48, WDR83, WDR83OS, WRAP53, XXYLT1, XYLT2,
YWHAZ, ZBTB18, ZBTB45, ZBTB7A, ZC3H3, ZDHHC11, ZDHHC22, ZEB2, ZER1, ZFAND5, ZFP36L2, ZFP91, ZNF121, ZNF143, ZNF148, ZNF205, ZNF226, ZNF283, ZNF511, ZNF580, ZNF629, ZNF689, ZNF780B, ZNF793, ZNF844,
ZNF92, ZNRD2, ZP1, ZSWIM7
